Organism: Rattus norvegicus
Source: Rat Genome Database disease ontology annotations
Evidence codes: ISO sequence orthology

Genes annotated directly (1):
- Atp2c1 (ATPase secretory pathway Ca2+ transporting 1): ISO from OMIM; ISO from ClinVar PMID:10615129; ISO from CTD PMID:11450592

Disease: Hailey-Hailey disease
A pemphigus that is characterized by recurring blistering most commonly occurring in the folds of the skin, particularly the groin and axillary regions, and has material basis in mutations in the ATP2C1 gene that result in loss of adhesion within the skin. Other sites of the body, such as the neck, perianal, and submammary regions, may likewise be affected.
Identifier: DOID:0050429
Synonyms: ATP2C1-RELATED CONDITION; ATP2C1-RELATED DISORDERS; BCPM; benign chronic pemphigus; benign familial pemphigus; familial benign chronic pemphigus
Parent terms: is a autosomal dominant disease; is a Genetic Skin Diseases; is a pemphigus
